Organism: Rattus norvegicus
Source: Gene Ontology annotations
Aspect: biological process
Evidence codes: IEA electronic annotation; IMP mutant phenotype; ISO sequence orthology

Genes annotated directly (4):
- Ctnnb1 (catenin beta 1): acts upstream of or within, ISO
- Hdac1 (histone deacetylase 1): involved in, IEA; ISO
- Hdac2 (histone deacetylase 2): involved in, ISO
- Shh (sonic hedgehog signaling molecule): involved in, IMP PMID:15581865

GO term: fungiform papilla formation
The developmental process pertaining to the initial formation of a spongiform papilla from unspecified parts. The fungiform papilla is a mushroom-shaped papilla of the tongue.
Identifier: GO:0061198
Parent terms: is a anatomical structure formation involved in morphogenesis; part of fungiform papilla morphogenesis
